natural killer cell differentiation
Bos taurus, Gene Ontology annotations

The process in which a relatively unspecialized cell acquires the specialized features of a natural killer cell.

Identifier: GO:0001779
Synonyms: NK cell differentiation
Parent terms: is a lymphocyte differentiation; is a natural killer cell activation
Aspect: biological process
Evidence codes: IEA electronic annotation; ISS sequence or structural similarity

Genes annotated directly (6):
- NFIL3 (nuclear factor, interleukin 3 regulated): involved in, ISS; IEA
- PBX1 (PBX homeobox 1): involved in, IEA
- PTPRC (protein tyrosine phosphatase receptor type C): involved in, IEA
- RABL3 (RAB, member of RAS oncogene family like 3): involved in, ISS; IEA
- STAT5A (signal transducer and activator of transcription 5A): involved in, ISS
- STAT5B (signal transducer and activator of transcription 5B): involved in, ISS
